# Sporadic Papillary Renal Cell Carcinoma

Organism: Homo sapiens
Source: Rat Genome Database disease ontology annotations
Evidence codes: IEP expression pattern

Genes annotated directly (1):
- MYC (MYC proto-oncogene, bHLH transcription factor): IEP PMID:19384955 | severity, IEP PMID:17409424

Identifier: DOID:9008013
Synonyms: Papillary renal carcinoma, malignant; Papillary renal cell carcinoma, bilateral; Papillary renal cell carcinoma, familial; Papillary renal cell carcinoma, multiple
Parent terms: is a papillary renal cell carcinoma
